# mitochondrial DNA depletion syndrome 11

Organism: Mus musculus
Source: Alliance of Genome Resources disease annotations
Evidence codes: IEA electronic annotation

A mitochondrial DNA depletion syndrome that is characterized by onset in childhood or adulthood of progressive external ophthalmoplegia (PEO), muscle weakness and atrophy, exercise intolerance, and respiratory insufficiency due to muscle weakness, and has material basis in autosomal recessive inheritance of homozygous mutation in the mitochondrial genome maintenance exonuclease 1 gene on chromosome 20p11.

Associated genes (1):
- Mgme1 (mitochondrial genome maintenance exonuclease 1): implicated via orthology, IEA based on MGME1 (Hsa)

Identifier: DOID:0080129
Synonyms: MGME1-related condition; MTDPS11; progressive external ophthalmoplegia-myopathy-emaciation syndrome
Parent terms: is a autosomal recessive disease; is a mitochondrial DNA depletion syndrome; is a ophthalmoplegia; is a mitochondrial myopathy
